Organism: Rattus norvegicus
Source: Rat Genome Database disease ontology annotations
Evidence codes: IMP mutant phenotype

Genes annotated directly (1):
- Trpa1 (transient receptor potential cation channel, subfamily A, member 1): treatment, IMP PMID:30381276

Further genes annotated to more specific terms (105):
Abo, Aco1, Ada, Adm, Agt, Alb, Aldh1a2, Amer1, Angpt1, Angpt2, Apc, Bad, Bcl2, Bcl2l1, Bmp4, Casp3, Cat, Cblif, Cck, Ccl5, Cftr, Cldn3, Cldn4, Cnr1, Col18a1,
Cyp2c6, Edn1, Efemp1, Egf, Egfr, Egr1, Epo, F11r, F13a1, Fas, Faslg, Fgf2, Fgfr2, Fos, Foxo4, Gast, Gata6, Ghrl, Glyr1, Gsr, Hmox1, Hpgd, Hrh3, Iapp, Idua,
Igf1r, Il13, Il1b, Il23a, Il25, Il27, Il33, Il5, Kcna1, Kdm5c, Lep, Mapk1, Mapk3, Med12, Men1, Mir223, Mir29a, Mmp13, Mmp2, Mmp3, Mmp9, Muc5ac, Muc6, Mycn, Nos2,
Nos3, Nrg1, Oxt, Oxtr, Pla2g4a, Psca, Psmb9, Psmc5, Ptger1, Ptger2, Ptges, Ptgs1, Ptgs2, RT1-Db1, Setd5, Slc11a2, Sst, Stat3, Stk11, Tek, Tff1, Tfrc, Tgfb1, Timp1, Tjp1,
Tnf, Trpv1, Vdr, Vegfa, Vgf

Disease: duodenum disease
An intestinal disease that is located in the duodenum.
Identifier: DOID:4072
Synonyms: duodenal disease; duodenal diseases; duodenum disorder
Parent terms: is a intestinal disease
Child terms with annotated genes: duodenal obstruction (8); peptic ulcer disease (95); Duodenal Neoplasms (2)
